diolein transacylation activity
Bos taurus, Gene Ontology annotations

Catalysis of the reaction: diolein + mono-olein = triolein + glycerol. Mono-olein, also known as mono-oleoylglycerol, is the monoglyceride formed from oleic acid, 9-octodecenoic acid; diolein is also known as dioleoylglycerol, and triolein as trioleoylglycerol and olein.

Identifier: GO:0051265
Synonyms: acyl-CoA-independent diolein transacylation; dioleoylglycerol O-acyltransferase activity; dioleoylglycerol transacylase activity; DOG transacylation
Parent terms: is a acylglycerol O-acyltransferase activity
Aspect: molecular function
Evidence codes: IBA biological aspect of ancestor; IEA electronic annotation; ISS sequence or structural similarity

Genes annotated directly (1):
- PNPLA2 (patatin like phospholipase domain containing 2): enables, IBA; IEA; ISS
